dUDP biosynthetic process (GO:0006227)
Homo sapiens, miEAA, GO Annotations indirect mature

microRNAs (4):
hsa-miR-183-5p, hsa-miR-192-5p, hsa-miR-34a-5p, hsa-miR-7-5p
